Ileal Diseases
Homo sapiens, Harmonizome dataset HuGE Navigator Gene-Phenotype Associations

Set type: phenotype
Association: gene-phenotype associations by automated GWAS curation
Measurement: genetic association by text-mining

Genes (10):
TRAF3IP2, TNFSF15, CIBAR2, NOD2, PHOX2B, NELL1, PTPN2, IRGM, NCF4, NKX2-3
